CD8 T cells, Multiple tissues
Mus musculus, singleCellBase

Subtypes: MEMORY; EFFECTOR; CYCLING; STEMNESS
Papers: The epigenetic control of stemness in CD8 + T cell fate commitment
Tissue: Multiple tissues

Markers, PMID 29326266 (3):
Il7r, CD8, Cxcr3

Markers, PMID 29326266 (3):
- CD8
- Klrg1 (killer cell lectin-like receptor subfamily G, member 1)
- Zeb2 (zinc finger E-box binding homeobox 2)

Markers, PMID 29326266 (3):
CD8, Mcm5, Pcna

Markers, PMID 29326266 (5):
- Cxcr6 (C-X-C motif chemokine receptor 6)
- ll18r1
- Traf1 (TNF receptor-associated factor 1)
- Rnf138 (ring finger protein 138)
- CD8
